water channel activity
Macaca mulatta, Gene Ontology annotations

Enables the energy-independent facilitated diffusion of water through a transmembrane aqueous pore or channel.

Identifier: GO:0015250
Parent terms: is a water transmembrane transporter activity; is a channel activity
Aspect: molecular function
Evidence codes: IBA biological aspect of ancestor; IEA electronic annotation

Genes annotated directly (6):
- MINDY4 (MINDY lysine 48 deubiquitinase 4): enables, IEA
- AQP2 (aquaporin 2): enables, IEA; IBA
- AQP6 (aquaporin 6): enables, IEA
- AQP7 (aquaporin 7): enables, IEA; IBA
- AQP4 (aquaporin 4): enables, IEA; IBA
- AQP1 (aquaporin 1): enables, IEA

Genes annotated directly: enables, IBA; IEA (8):
- AQP10 (aquaporin 10)
- AQP11 (aquaporin 11)
- AQP12 (aquaporin 12)
- AQP3 (aquaporin 3)
- AQP5 (aquaporin 5)
- AQP8 (aquaporin 8)
- AQP9 (aquaporin 9)
- MIP (major intrinsic protein of lens fiber)
